B cells, Blood
Lizard, singleCellBase

Papers: Single Cell Sequencing Analysis of Lizard Phagocytic Cell Populations and Their Role in Tail Regeneration
Tissue: Blood

Markers, PMID 32337387 (5):
CD22, CD79a, CD83, IGHM, JCHAIN
